Cell type: Cytotoxic T cell, Stomach, Gastric Cancer
Species: Homo sapiens
Database: CellMarker 2.0
Cell Ontology: CL:0000910
Papers: Epigenomic promoter alterations predict for benefit from immune checkpoint inhibition in metastatic gastric cancer. Annals of oncology : official journal of the European Society for Medical 2019 (PMID 30624548)
Tissue: Stomach
Condition: Gastric Cancer

Marker genes (2):
- PRF1 (perforin 1): experiment (PMID 30624548)
- GZMA (granzyme A): experiment (PMID 30624548)
